Organism: Danio rerio
Source: Gene Ontology annotations
Aspect: molecular function
Evidence codes: IBA biological aspect of ancestor; IEA electronic annotation

Genes annotated directly (3):
- coil (coilin p80): enables, IBA
- snrpb2 (small nuclear ribonucleoprotein polypeptide B2): enables, IBA
- snrpc (small nuclear ribonucleoprotein polypeptide C): enables, IEA

GO term: U1 snRNA binding
Binding to a U1 small nuclear RNA (U1 snRNA).
Identifier: GO:0030619
Parent terms: is a snRNA binding
